AURKB (Homo sapiens): relations recorded in curated interaction databases

AURKB interacts with AARS1 (IntAct/BioGRID) [PMID 27173435]; ABR (BioGRID) [PMID 23443559]; ACADM (BioGRID) [PMID 31586073]; ACCS (BioGRID) [PMID 31586073]; ACSL3 (BioGRID) [PMID 31586073]; ACTC1 (BioGRID) [PMID 31586073]; ACTL8 (BioGRID) [PMID 31586073]; ADGRV1 (BioGRID) [PMID 31586073]; ADRA1D (BioGRID) [PMID 31586073]; AFG2A (BioGRID) [PMID 31586073]; AGK (BioGRID) [PMID 31586073]; AGL (IntAct/BioGRID) [PMID 32707033]; AHNAK (BioGRID) [PMID 31586073]; AIFM1 (BioGRID) [PMID 31586073, 33961781]; AIP (IntAct/BioGRID) [PMID 32707033]; AJUBA (BioGRID) [PMID 18710370]; AK2 (IntAct/BioGRID) [PMID 32707033]; AK6 (BioGRID) [PMID 31586073]; AKAP1 (BioGRID) [PMID 34079125]; AKAP8 (IntAct) [PMID 16980585]; AKAP8L (IntAct) [PMID 16980585]; ALDH16A1 (IntAct/BioGRID) [PMID 32707033]; ALPG (BioGRID) [PMID 31586073]; ALPI (BioGRID) [PMID 31586073]; ALPP (BioGRID) [PMID 31586073].
AURKB interacts with AMHR2 (BioGRID) [PMID 33961781]; AMOT (BioGRID) [PMID 23443559]; ANAPC7 (IntAct/BioGRID) [PMID 32707033]; ANKRD17 (BioGRID) [PMID 23443559]; ANKZF1 (IntAct/HPRD) [PMID 16169070]; ANLN (BioGRID) [PMID 31586073]; ANXA2 (BioGRID) [PMID 31586073]; AP3D1 (IntAct/BioGRID) [PMID 32707033]; APP (BioGRID) [PMID 21832049]; AR (BioGRID) [PMID 32814769]; ARF3 (BioGRID) [PMID 31586073]; ARF4 (BioGRID) [PMID 31586073]; ARL1 (BioGRID) [PMID 31586073]; ASH2L (IntAct/BioGRID) [PMID 32707033]; ATAD3A (BioGRID) [PMID 31586073]; ATAD3B (BioGRID) [PMID 31586073]; ATAD3C (BioGRID) [PMID 31586073]; ATF2 (BIND) [PMID 15546613]; ATP1A1 (BioGRID) [PMID 31586073]; ATP2A2 (BioGRID) [PMID 31586073]; ATP5F1A (BioGRID) [PMID 31586073]; ATP5F1B (BioGRID) [PMID 31586073]; ATP5F1C (BioGRID) [PMID 31586073]; ATP5MK (BioGRID) [PMID 31586073]; ATP5PO (IntAct/BioGRID) [PMID 32707033].
AURKB interacts with AURKA (BioGRID) [PMID 23443559, 28595628, 32989298]; AURKC (IntAct/BioGRID) [PMID 15316025, 27332895, 31586073]; BAG2 (BioGRID) [PMID 31586073]; BAG3 (BioGRID) [PMID 31586073]; BAG5 (BioGRID) [PMID 31586073]; BANF1 (BioGRID) [PMID 31586073]; BARD1 (BioGRID/HPRD) [PMID 19176389, 22350409]; BASP1 (BioGRID) [PMID 31586073]; BCL2L11 (BioGRID) [PMID 21988832]; BCL6 (BIND) [PMID 15531890, 15577913]; BCLAF1 (BioGRID) [PMID 31586073]; BIRC5 (BIND/IntAct/DIP/BioGRID/HPRD) [PMID 11516652, 11976319, 12419797, 12925766, 16291752, 17099693 and 16 more]; BIRC6 (IntAct) [PMID 18329369]; BOP1 (IntAct/BioGRID) [PMID 32707033]; BRCA1 (HPRD) [PMID 19176389]; BRCA2 (BioGRID/HPRD) [PMID 19176389]; BRD1 (BioGRID) [PMID 31753913]; BRD4 (BioGRID) [PMID 32416067]; BRIX1 (BioGRID) [PMID 31586073]; BSG (BioGRID) [PMID 31586073]; BTBD2 (BioGRID) [PMID 31586073]; BUB1B (BioGRID) [PMID 18710370]; BYSL (IntAct/BioGRID) [PMID 32707033]; C1QBP (BioGRID) [PMID 31586073]; CACYBP (IntAct/BioGRID) [PMID 32707033].
AURKB interacts with CALM1 (BioGRID) [PMID 23370391, 31586073]; CALM2 (BioGRID) [PMID 23370391, 31586073]; CALM3 (BioGRID) [PMID 23370391, 31586073]; CALU (BioGRID) [PMID 31586073]; CASP8 (IntAct) [PMID 34591642]; CBLC (BioGRID) [PMID 35149839]; CBLN4 (BioGRID) [PMID 31586073]; CBX3 (BioGRID) [PMID 23829974]; CBX5 (IntAct/BioGRID) [PMID 20231385, 20562864]; CCDC8 (BioGRID) [PMID 24711643]; CCNF (BioGRID) [PMID 33729478, 36114006]; CCT2 (IntAct/BioGRID) [PMID 16980585, 31586073]; CCT3 (BioGRID) [PMID 31586073]; CCT4 (BioGRID) [PMID 31586073]; CCT6A (BioGRID) [PMID 31586073]; CCT7 (IntAct/BioGRID) [PMID 31586073, 32707033]; CCT8 (BioGRID) [PMID 31586073]; CD79A (BioGRID) [PMID 33961781]; CDC14B (IntAct/BioGRID) [PMID 27880917]; CDC20 (BioGRID) [PMID 15923616]; CDC25A (BioGRID) [PMID 31586073]; CDC27 (BioGRID) [PMID 15923616, 32076268]; CDC37 (IntAct/BioGRID) [PMID 16156789, 25036637, 26186194, 29568061, 31586073, 32707033 and 2 more]; CDC42EP1 (BioGRID) [PMID 31586073]; CDC42SE2 (BioGRID) [PMID 31586073].
AURKB interacts with CDC5L (IntAct/BioGRID) [PMID 20467437]; CDC73 (BioGRID) [PMID 23443559]; CDCA8 (IntAct/DIP/BioGRID/HPRD) [PMID 15249581, 15260989, 17099693, 17956729, 18243099, 18946085 and 10 more]; CDH1 (BioGRID) [PMID 34509474]; CDK1 (IntAct) [PMID 17681274]; CDK5RAP2 (BioGRID) [PMID 31586073]; CDKN2A (IntAct/BioGRID) [PMID 29568061, 31586073]; CENPA (BioGRID/HPRD) [PMID 11756469, 17099693, 20593489, 20663916]; CENPC (IntAct) [PMID 20562864]; CEP131 (IntAct/BioGRID) [PMID 29568061]; CEP152 (IntAct/BioGRID) [PMID 29568061]; CEP170 (BioGRID) [PMID 23443559, 31586073]; CEP170P1 (BioGRID) [PMID 31586073]; CEP192 (IntAct/BioGRID) [PMID 29568061, 36736316]; CFTR (IntAct) [PMID 36012204]; CHERP (BioGRID) [PMID 31586073]; CHMP4C (BioGRID) [PMID 31586073]; CIB1 (BioGRID) [PMID 21988832]; CIC (BioGRID) [PMID 29844126]; CIT (BioGRID) [PMID 31586073]; CLEC16A (BioGRID) [PMID 36538041]; CLIC3 (BIND) [PMID 12520008]; CLINT1 (BioGRID) [PMID 23443559]; CLPB (BioGRID) [PMID 31586073]; CLTC (BioGRID) [PMID 31586073].
AURKB interacts with CLTCL1 (BioGRID) [PMID 31586073]; CMYA5 (BioGRID) [PMID 31586073]; CNOT1 (IntAct/BioGRID) [PMID 32707033]; CNP (IntAct/BioGRID) [PMID 32707033]; CNTNAP4 (BioGRID) [PMID 31586073]; CNTRL (IntAct/BioGRID) [PMID 26638075]; CORO1C (BioGRID) [PMID 31586073]; CORO2B (HPRD) [PMID 15064709, 19176389]; COX5A (BioGRID) [PMID 31586073]; CPS1 (BioGRID) [PMID 31586073]; CRYBG3 (BioGRID) [PMID 31586073]; CTCF (IntAct/BioGRID) [PMID 32707033]; CTDP1 (BioGRID) [PMID 31586073]; CTNNB1 (BIND/BioGRID) [PMID 15304487, 31586073]; CUL1 (BioGRID) [PMID 31586073]; CUL3 (IntAct/BioGRID) [PMID 17543862, 26766443, 34591642, 35563538]; CUL7 (BioGRID) [PMID 24711643]; CYC1 (BioGRID) [PMID 31586073]; CYLD (BioGRID) [PMID 20593489]; DBN1 (BioGRID) [PMID 31586073]; DCAF7 (IntAct/BioGRID) [PMID 32707033]; DCTN1 (IntAct/BioGRID) [PMID 26638075]; DCTN2 (IntAct/BioGRID) [PMID 32707033]; DCUN1D1 (BioGRID) [PMID 25411243]; DDB1 (BioGRID) [PMID 23443559].
AURKB interacts with DDX1 (BioGRID) [PMID 31586073]; DDX17 (BioGRID) [PMID 31586073]; DDX18 (IntAct/BioGRID) [PMID 29568061, 31586073]; DDX20 (IntAct/BioGRID) [PMID 32707033]; DDX21 (BioGRID) [PMID 31586073]; DDX24 (IntAct/BioGRID) [PMID 29568061]; DDX46 (BioGRID) [PMID 31586073]; DDX5 (BioGRID) [PMID 23443559, 31586073]; DDX50 (BioGRID) [PMID 31586073]; DDX54 (IntAct/BioGRID) [PMID 29568061, 32707033]; DES (BioGRID/HPRD) [PMID 12686604, 31586073]; DHX15 (BioGRID) [PMID 31586073]; DHX30 (IntAct/BioGRID) [PMID 31586073, 32707033]; DHX37 (IntAct/BioGRID) [PMID 29568061]; DHX9 (BioGRID) [PMID 31586073]; DICER1 (BioGRID) [PMID 36736316]; DLG5 (BioGRID) [PMID 31586073]; DNAJA2 (BioGRID) [PMID 31586073]; DNAJC10 (BioGRID) [PMID 31586073]; DNAJC13 (BioGRID) [PMID 31586073]; DNM1 (BioGRID) [PMID 31586073]; DOCK7 (BioGRID) [PMID 23443559]; DPM1 (IntAct/BioGRID) [PMID 29568061, 31586073]; DSP (BioGRID) [PMID 31586073]; DTL (BioGRID) [PMID 18542055].
AURKB interacts with DUSP19 (BioGRID) [PMID 31586073]; DUSP6 (BioGRID) [PMID 27432908]; DYNC1H1 (IntAct/BioGRID) [PMID 32707033]; E2F1 (BIND) [PMID 10766737, 11799066, 11799067, 12808131]; E2F2 (BIND) [PMID 10766737]; E2F3 (BIND) [PMID 10766737]; E2F4 (BIND) [PMID 10766737, 11799066, 11799067, 15525513, 15782160]; ECT2 (BioGRID) [PMID 31586073]; EDC4 (IntAct/BioGRID) [PMID 32707033]; EFNA2 (BioGRID) [PMID 33961781]; EGLN3 (BioGRID) [PMID 26972000]; EIF3M (IntAct/BioGRID) [PMID 32707033]; EIF4A1 (BioGRID) [PMID 31586073]; EIF4EBP3 (BioGRID) [PMID 23443559]; EIF4ENIF1 (BioGRID) [PMID 23443559]; ELAVL1 (BioGRID) [PMID 31586073]; ENDOG (BioGRID) [PMID 26186194]; ENG (BioGRID) [PMID 31586073]; ENTR1 (BioGRID) [PMID 31586073]; EP300 (BioGRID) [PMID 23443559]; EPPK1 (BioGRID) [PMID 31586073]; ERBIN (BioGRID) [PMID 31586073]; ERH (BioGRID) [PMID 31586073]; ESR1 (BIND) [PMID 15304487]; ETS2 (BIND) [PMID 12637547].
AURKB interacts with EVI5 (BioGRID) [PMID 16764853]; EZR (BioGRID) [PMID 31586073]; FAM228B (BioGRID) [PMID 31586073]; FAR1 (BioGRID) [PMID 31586073]; FASN (BioGRID) [PMID 31586073]; FBL (BioGRID) [PMID 31586073]; FBLL1 (BioGRID) [PMID 31586073]; FBXL2 (BioGRID) [PMID 23370391, 23928698]; FBXO3 (BioGRID) [PMID 31586073]; FBXW7 (BioGRID) [PMID 23095493, 31285543]; FIP1L1 (BioGRID) [PMID 31586073]; FKBP5 (IntAct/BioGRID) [PMID 25036637, 32707033]; FLII (BioGRID) [PMID 31586073]; FLNA (BioGRID) [PMID 31586073]; FLOT1 (BioGRID) [PMID 20430883]; FMOD (BioGRID) [PMID 33961781]; FMR1 (BioGRID) [PMID 31586073]; FRK (IntAct/BioGRID) [PMID 32707033]; FRS3 (HPRD) [PMID 14602875]; FTH1 (BioGRID) [PMID 23443559, 31586073]; FTSJ3 (IntAct/BioGRID) [PMID 29568061, 31586073]; FXR1 (BioGRID) [PMID 31586073]; FZR1 (BioGRID) [PMID 15923616, 29449677]; G3BP1 (BioGRID) [PMID 31586073]; G3BP2 (IntAct/BioGRID) [PMID 31586073, 32707033, 34901782].
AURKB interacts with GAD1 (BioGRID) [PMID 31586073]; GANAB (BioGRID) [PMID 34133714]; GAPDHS (BioGRID) [PMID 31586073]; GAS2L3 (IntAct/BioGRID) [PMID 24571573]; GBF1 (BioGRID) [PMID 31586073]; GCN1 (IntAct/BioGRID) [PMID 32707033]; GEMIN4 (BioGRID) [PMID 31586073]; GFAP (BioGRID) [PMID 12686604]; GIGYF2 (BioGRID) [PMID 23443559, 31586073]; GRPEL1 (IntAct/BioGRID) [PMID 29568061]; GTF3C1 (IntAct/BioGRID) [PMID 32707033]; GTF3C3 (IntAct/BioGRID) [PMID 29568061, 32707033]; GTPBP4 (IntAct/BioGRID) [PMID 29568061]; H1-4 (BioGRID) [PMID 31586073]; H2AC11 (BioGRID) [PMID 31586073]; H2AC13 (BioGRID) [PMID 31586073]; H2AC15 (BioGRID) [PMID 31586073]; H2AC16 (BioGRID) [PMID 31586073]; H2AC17 (BioGRID) [PMID 31586073]; H2AC18 (BioGRID) [PMID 17914355]; H2AC19 (BioGRID) [PMID 17914355]; H2AC20 (BioGRID) [PMID 17914355]; H2AC21 (BioGRID) [PMID 31586073]; H2AC4 (BioGRID) [PMID 31586073]; H2AC8 (BioGRID) [PMID 31586073].
AURKB interacts with H2AZ1 (BioGRID) [PMID 31586073]; H2BC1 (BioGRID) [PMID 31586073]; H2BC10 (IntAct/BioGRID) [PMID 25281560, 34079125]; H2BC21 (BioGRID) [PMID 17914355]; H2BC4 (IntAct/BioGRID) [PMID 25281560, 34079125]; H2BC6 (IntAct/BioGRID) [PMID 25281560, 34079125]; H2BC7 (IntAct/BioGRID) [PMID 25281560, 34079125]; H2BC8 (IntAct/BioGRID) [PMID 25281560, 34079125]; H3-3A (BioGRID) [PMID 36089195]; H3-3B (BioGRID) [PMID 36089195]; H3-4 (IntAct/BioGRID) [PMID 20593489, 20663916, 21554500, 29340707]; H3-5 (BioGRID) [PMID 31586073]; H3C1 (BioGRID/HPRD) [PMID 10949293, 11756469, 18477699, 21397507, 24571573, 34079125 and 1 more]; H3C10 (BioGRID/HPRD) [PMID 10949293, 11756469, 18477699, 21397507, 24571573, 34079125 and 1 more]; H3C11 (BioGRID/HPRD) [PMID 10949293, 11756469, 18477699, 21397507, 24571573, 34079125 and 1 more]; H3C12 (BioGRID/HPRD) [PMID 10949293, 11756469, 18477699, 21397507, 24571573, 34079125 and 1 more]; H3C13 (BioGRID) [PMID 20929775, 21658950, 31586073]; H3C14 (BioGRID) [PMID 20929775, 21658950, 31586073]; H3C15 (BioGRID) [PMID 20929775, 21658950, 31586073]; H3C2 (BioGRID/HPRD) [PMID 10949293, 11756469, 18477699, 21397507, 24571573, 34079125 and 1 more]; H3C3 (BioGRID/HPRD) [PMID 10949293, 11756469, 18477699, 21397507, 24571573, 34079125 and 1 more]; H3C4 (BioGRID/HPRD) [PMID 10949293, 11756469, 18477699, 21397507, 24571573, 34079125 and 1 more]; H3C6 (BioGRID/HPRD) [PMID 10949293, 11756469, 18477699, 21397507, 24571573, 34079125 and 1 more]; H3C7 (BioGRID/HPRD) [PMID 10949293, 11756469, 18477699, 21397507, 24571573, 34079125 and 1 more]; H3C8 (BioGRID/HPRD) [PMID 10949293, 11756469, 18477699, 21397507, 24571573, 34079125 and 1 more].
AURKB interacts with H4C1 (BioGRID) [PMID 31586073]; H4C11 (BioGRID) [PMID 31586073]; H4C12 (BioGRID) [PMID 31586073]; H4C13 (BioGRID) [PMID 31586073]; H4C14 (BioGRID) [PMID 31586073]; H4C15 (BioGRID) [PMID 31586073]; H4C16 (BioGRID) [PMID 31586073]; H4C2 (BioGRID) [PMID 31586073]; H4C3 (BioGRID) [PMID 31586073]; H4C4 (BioGRID) [PMID 31586073]; H4C5 (BioGRID) [PMID 31586073]; H4C6 (BioGRID) [PMID 31586073]; H4C8 (BioGRID) [PMID 31586073]; H4C9 (BioGRID) [PMID 31586073]; HACD3 (BioGRID) [PMID 31586073]; HAGH (IntAct/BioGRID) [PMID 29568061]; HASPIN (BioGRID) [PMID 21658950]; HAUS6 (BioGRID) [PMID 31586073]; HAX1 (BioGRID) [PMID 31586073]; HBP1 (BioGRID) [PMID 29911972]; HDAC3 (IntAct) [PMID 16980585]; HDAC5 (BioGRID) [PMID 23443559]; HEATR5A (BioGRID) [PMID 31586073]; HECTD1 (BioGRID) [PMID 29511261]; HERC2 (IntAct/BioGRID) [PMID 25476789, 32707033].
AURKB interacts with HLA-B (BioGRID) [PMID 33961781]; HLA-C (BioGRID) [PMID 31586073, 33961781]; HNRNPA1 (BioGRID) [PMID 23443559]; HNRNPA2B1 (BioGRID) [PMID 31586073]; HNRNPCL3 (BioGRID) [PMID 31586073]; HNRNPCL4 (BioGRID) [PMID 31586073]; HNRNPF (BioGRID) [PMID 31586073]; HNRNPH2 (BioGRID) [PMID 31586073]; HNRNPK (BioGRID) [PMID 31586073]; HNRNPM (BioGRID) [PMID 31586073]; HNRNPR (BioGRID) [PMID 31586073]; HNRNPU (BioGRID) [PMID 23443559]; HNRNPUL1 (BioGRID) [PMID 31586073]; HOXA3 (BioGRID) [PMID 31586073]; HRNR (BioGRID) [PMID 31586073]; HSD17B10 (BioGRID) [PMID 31586073]; HSP90AA1 (IntAct/BioGRID) [PMID 22939624, 23443559, 26186194, 28514442, 29568061, 32707033]; HSP90AA4P (IntAct) [PMID 28514442]; HSP90AA5P (IntAct/BioGRID) [PMID 26186194, 28514442, 31586073]; HSP90AB1 (IntAct/BioGRID) [PMID 22939624, 23443559, 26186194, 28514442, 29568061, 31586073 and 1 more]; HSP90AB3P (BioGRID) [PMID 31586073]; HSP90AB4P (BioGRID) [PMID 31586073]; HSP90B1 (BioGRID) [PMID 31586073]; HSPA1A (BioGRID) [PMID 23443559, 36736316]; HSPA1B (BioGRID) [PMID 23443559, 36736316].
AURKB interacts with HSPA4L (BioGRID) [PMID 31586073]; HSPA5 (BioGRID) [PMID 23443559]; HSPA7 (BioGRID) [PMID 23443559, 31586073, 36736316]; HSPA9 (BioGRID) [PMID 23443559, 36736316]; HSPB1 (BioGRID) [PMID 31586073]; HSPB8 (BioGRID) [PMID 31586073]; HSPD1 (BioGRID) [PMID 23443559, 31586073]; HYOU1 (IntAct/BioGRID) [PMID 29568061, 31586073]; ILVBL (BioGRID) [PMID 31586073]; IMPDH2 (BioGRID) [PMID 31586073]; INCENP (IntAct/DIP/BioGRID/HPRD) [PMID 11050385, 12925766, 15249581, 15316025, 16239925, 16571674 and 20 more]; INF2 (IntAct/BioGRID) [PMID 32707033]; IRS4 (BioGRID) [PMID 23443559]; ITK (BioGRID) [PMID 31586073]; JUN (BIND/IntAct) [PMID 15546613, 25609649]; KAT5 (IntAct/DIP) [PMID 26829474]; KCMF1 (IntAct/BioGRID) [PMID 32707033]; KIAA1586 (BioGRID) [PMID 31586073]; KIF14 (BioGRID) [PMID 31586073]; KIF20A (BioGRID) [PMID 15263015, 26766443, 31586073]; KIF23 (BioGRID) [PMID 31586073]; KIF2C (BioGRID) [PMID 32738097]; KIF3A (BioGRID) [PMID 31586073]; KIF5B (IntAct/BioGRID) [PMID 23443559, 32707033]; KIFC3 (BioGRID) [PMID 31586073].
AURKB interacts with KLHL13 (IntAct/BioGRID) [PMID 17543862, 19995937]; KLHL21 (BioGRID) [PMID 19995937]; KLHL9 (IntAct/BioGRID) [PMID 17543862, 19995937]; KRAS (IntAct/BioGRID) [PMID 30194290]; LANCL1 (IntAct/BioGRID) [PMID 29568061]; LARP1 (IntAct/BioGRID) [PMID 31586073, 32707033]; LATS1 (BioGRID) [PMID 21822051]; LATS2 (BioGRID) [PMID 21822051]; LCK (BioGRID) [PMID 34079125]; LIMA1 (BioGRID) [PMID 31586073]; LIN28B (BioGRID) [PMID 34133714]; LMBR1L (BioGRID) [PMID 31073040]; LMNA (BioGRID) [PMID 31586073]; LNX1 (BioGRID) [PMID 22087225]; LONP1 (IntAct/BioGRID) [PMID 32707033]; LRPPRC (BioGRID) [PMID 23443559]; LRRK2 (IntAct/BioGRID) [PMID 29513927]; LTV1 (IntAct/BioGRID) [PMID 32707033]; LY86 (BioGRID) [PMID 33961781]; LYAR (IntAct/BioGRID) [PMID 29568061]; MACF1 (IntAct/BioGRID) [PMID 32707033]; MAEA (IntAct/BioGRID) [PMID 31586073, 32707033]; MAGEA9 (BioGRID) [PMID 33961781]; MAGEA9B (BioGRID) [PMID 33961781]; MAN2B1 (BioGRID) [PMID 31586073].
AURKB interacts with MAP1B (IntAct/BioGRID) [PMID 32707033]; MAP1S (BioGRID) [PMID 36736316]; MAP4K2 (BioGRID) [PMID 32640226]; MAP9 (BioGRID) [PMID 23443559]; MAPK6 (IntAct/BioGRID) [PMID 26972000, 29426014]; MAPKAP1 (BioGRID) [PMID 31586073]; MAPRE1 (IntAct/DIP/BioGRID) [PMID 18477699, 19696028]; MAPRE2 (BioGRID) [PMID 19696028, 31586073]; MAPRE3 (BioGRID) [PMID 19696028]; MARK2 (BioGRID) [PMID 23443559]; MATR3 (BioGRID) [PMID 31586073]; MBD2 (BIND) [PMID 14633992]; MBD3 (IntAct/BioGRID) [PMID 32707033]; MBD5 (BioGRID) [PMID 36180891]; MBD6 (BioGRID) [PMID 36180891]; MDC1 (IntAct/BioGRID) [PMID 31586073, 32707033]; MDM2 (BioGRID) [PMID 35213076]; MEN1 (BioGRID) [PMID 35850772]; MFHAS1 (IntAct/BioGRID) [PMID 29513927]; MIA3 (IntAct/BioGRID) [PMID 29568061]; MICU1 (IntAct/BioGRID) [PMID 27173435]; MKI67 (BioGRID) [PMID 31586073]; MOGS (BioGRID) [PMID 23443559]; MOV10 (IntAct/BioGRID) [PMID 32707033]; MRPL1 (IntAct/BioGRID) [PMID 32707033].
AURKB interacts with MRPL10 (IntAct/BioGRID) [PMID 32707033]; MRPL16 (IntAct/BioGRID) [PMID 32707033]; MRPL23 (IntAct/BioGRID) [PMID 32707033]; MRPL27 (IntAct/BioGRID) [PMID 32707033]; MRPL28 (IntAct/BioGRID) [PMID 32707033]; MRPL4 (IntAct/BioGRID) [PMID 32707033]; MRPL41 (BioGRID) [PMID 31586073]; MRPL49 (IntAct/BioGRID) [PMID 32707033]; MRPS27 (IntAct/BioGRID) [PMID 23443559, 32707033]; MRPS31 (IntAct/BioGRID) [PMID 32707033]; MRPS34 (IntAct/BioGRID) [PMID 32707033]; MRPS5 (IntAct/BioGRID) [PMID 32707033]; MSH2 (IntAct/BioGRID) [PMID 32707033]; MSH6 (BioGRID) [PMID 31586073]; MSRB3 (BioGRID) [PMID 31586073]; MTCL2 (BioGRID) [PMID 31586073]; MTMR1 (BioGRID) [PMID 23443559]; MYBBP1A (IntAct/BioGRID) [PMID 29568061, 31586073]; MYC (BioGRID) [PMID 30415952, 36424410]; MYCN (BioGRID) [PMID 35013218]; MYH10 (BioGRID) [PMID 31586073]; MYH11 (BioGRID) [PMID 31586073]; MYH14 (IntAct/BioGRID) [PMID 29568061]; MYH9 (BioGRID) [PMID 31586073]; MYL12B (BioGRID) [PMID 31586073].
AURKB interacts with MYL6 (BioGRID) [PMID 31586073]; MYL9 (BioGRID) [PMID 31586073]; MYO1A (BioGRID) [PMID 31586073]; MYO1B (BioGRID) [PMID 31586073]; MYO1C (BioGRID) [PMID 31586073]; MYO1E (BioGRID) [PMID 31586073]; MYO1F (BioGRID) [PMID 31586073]; MYO1H (BioGRID) [PMID 31586073]; MYOM2 (BioGRID) [PMID 31586073]; NAF1 (IntAct/BioGRID) [PMID 32707033]; NANOS3 (BioGRID) [PMID 31586073]; NAP1L1 (BioGRID) [PMID 31586073]; NAT10 (IntAct/BioGRID) [PMID 29568061, 31586073]; NCAPD2 (IntAct/BioGRID) [PMID 32707033]; NCAPH (IntAct/DIP/BioGRID) [PMID 21633354]; NCKAP1 (IntAct/BioGRID) [PMID 32707033]; NCOA3 (BIND) [PMID 15788656]; NCOR1 (BIND) [PMID 15531890, 15788656]; NCOR2 (BIND/IntAct) [PMID 15531890, 16980585]; NDC80 (BioGRID/HPRD) [PMID 14602875]; NDUFA5 (BioGRID) [PMID 31586073]; NDUFA9 (BioGRID) [PMID 31586073]; NDUFS3 (BioGRID) [PMID 31586073]; NFKB1 (BioGRID) [PMID 27609421]; NIM1K (IntAct/BioGRID) [PMID 29568061].
AURKB interacts with NINL (BioGRID) [PMID 20864540]; NLRP5 (BioGRID) [PMID 31586073]; NMRAL1 (BioGRID) [PMID 31796584]; NOC2L (BioGRID) [PMID 20959462]; NOLC1 (BioGRID) [PMID 31586073]; NOP2 (BioGRID) [PMID 31586073]; NOP53 (IntAct/BioGRID) [PMID 32707033]; NOP56 (BioGRID) [PMID 31586073]; NOP58 (BioGRID) [PMID 31586073]; NPIPB15 (BioGRID) [PMID 31586073]; NPM1 (IntAct/BioGRID) [PMID 24857377, 31586073]; NRAS (IntAct/BioGRID) [PMID 30194290]; NSL1 (BioGRID) [PMID 20231385]; NSUN2 (BioGRID/HPRD) [PMID 17215513]; NUBP2 (BioGRID) [PMID 31586073]; NUF2 (BioGRID) [PMID 14602875]; NUFIP2 (BioGRID) [PMID 31586073]; NUP188 (IntAct/BioGRID) [PMID 32707033]; NUP205 (IntAct/BioGRID) [PMID 29568061]; NUP214 (IntAct/BioGRID) [PMID 32707033]; NUPR1 (BioGRID) [PMID 32780723]; OBI1 (BioGRID) [PMID 31586073]; OFD1 (IntAct/BioGRID) [PMID 26638075, 29568061]; OGDH (BioGRID) [PMID 31586073]; OGT (IntAct/BioGRID) [PMID 32707033].
AURKB interacts with OIT3 (BioGRID) [PMID 33961781]; OR9G1 (BioGRID) [PMID 31586073]; OTOA (BioGRID) [PMID 31586073]; P4HB (BioGRID) [PMID 31586073]; PABPC1 (BioGRID) [PMID 31586073]; PABPC1L (BioGRID) [PMID 31586073]; PABPC3 (BioGRID) [PMID 31586073]; PABPC4 (BioGRID) [PMID 31586073]; PABPC5 (BioGRID) [PMID 31586073]; PAPOLA (BioGRID) [PMID 33961781]; PARP1 (BioGRID) [PMID 34079125]; PBX1 (BIND) [PMID 12520008]; PCBP1 (BioGRID) [PMID 31586073]; PCDHB3 (BioGRID) [PMID 33961781]; PCMTD1 (BioGRID) [PMID 31586073]; PFKL (BioGRID) [PMID 31586073]; PFKM (BioGRID) [PMID 31586073]; PHB1 (BioGRID) [PMID 27025967]; PHKA1 (BioGRID) [PMID 26186194, 28514442, 31586073]; PHKA2 (BioGRID) [PMID 31586073]; PHKB (BioGRID) [PMID 23443559, 31586073]; PIH1D1 (BioGRID) [PMID 31586073]; PKM (BioGRID) [PMID 25412762]; PKNOX1 (BIND) [PMID 12520008]; PLEC (BioGRID) [PMID 31586073].
AURKB interacts with PLEKHA4 (BioGRID) [PMID 31091453]; PLEKHA5 (BioGRID) [PMID 23443559]; PLEKHG3 (IntAct/BioGRID) [PMID 32203420]; PLEKHO2 (BioGRID) [PMID 31586073]; PLOD3 (BioGRID) [PMID 31586073]; PNMA2 (IntAct/BioGRID) [PMID 32707033]; PNPLA5 (BioGRID) [PMID 31586073]; PNPT1 (BioGRID) [PMID 33961781]; POGZ (IntAct) [PMID 20562864]; POLDIP2 (BioGRID) [PMID 31586073]; POLR1G (BioGRID) [PMID 34079125]; POLR3A (IntAct/BioGRID) [PMID 32707033]; POTEJ (BioGRID) [PMID 31586073]; POTEKP (BioGRID) [PMID 31586073]; PPAN (IntAct/BioGRID) [PMID 32707033]; PPFIA1 (BioGRID) [PMID 23443559]; PPIA (BioGRID) [PMID 31586073]; PPM1B (BioGRID) [PMID 23443559]; PPP1CA (IntAct/BioGRID) [PMID 17274640]; PPP1CC (BioGRID) [PMID 31586073]; PPP1R12A (BioGRID) [PMID 18477460]; PPP1R13L (BioGRID) [PMID 23443559]; PPP2CA (BioGRID) [PMID 18477699]; PPP2R1A (IntAct/DIP/BioGRID) [PMID 26829474, 32707033]; PPP2R2A (BioGRID) [PMID 36736316].
AURKB interacts with PPP6C (BioGRID) [PMID 23443559, 31586073, 36736316]; PPP6R3 (BioGRID) [PMID 36736316]; PRC1 (BioGRID) [PMID 31586073]; PRDX4 (BioGRID) [PMID 36736316]; PRKDC (IntAct/BioGRID) [PMID 31586073, 32707033]; PRKN (BioGRID) [PMID 26387737]; PRPF3 (BioGRID) [PMID 23443559]; PRRC2C (BioGRID) [PMID 23443559]; PSMA3 (BioGRID/HPRD) [PMID 14674694, 21988832]; PSMA5 (IntAct/BioGRID) [PMID 32707033]; PSMC2 (BioGRID) [PMID 31586073]; PSMC3 (BioGRID) [PMID 31586073]; PSMD12 (IntAct/BioGRID) [PMID 32707033]; PSMD14 (IntAct/BioGRID) [PMID 32707033]; PSMD2 (BioGRID) [PMID 31586073]; PSMD3 (BioGRID) [PMID 31586073]; PSMD7 (IntAct/BioGRID) [PMID 32707033]; PSMG1 (IntAct/BioGRID) [PMID 32707033]; PTGES3 (IntAct/BioGRID) [PMID 32707033, 33961781]; PTPA (BioGRID) [PMID 20593489]; PUM1 (BioGRID) [PMID 23443559]; PYCR2 (IntAct/BioGRID) [PMID 32707033]; QPCTL (BioGRID) [PMID 31586073]; RAB12 (BioGRID) [PMID 31586073]; RACGAP1 (IntAct/BioGRID/HPRD) [PMID 12689593, 18201571].
AURKB interacts with RACK1 (BioGRID) [PMID 21988832]; RAD50 (IntAct/BioGRID) [PMID 32707033]; RAD52 (BioGRID) [PMID 29078282]; RAF1 (BioGRID) [PMID 31586073]; RALGAPA2 (BioGRID) [PMID 31586073]; RAMP3 (BioGRID) [PMID 33961781]; RANBP2 (IntAct/BioGRID) [PMID 32707033]; RANBP9 (IntAct/BioGRID) [PMID 32707033]; RANGAP1 (IntAct/BioGRID) [PMID 32707033]; RARA (BioGRID) [PMID 31586073]; RASA1 (BIND/HPRD) [PMID 11976319]; RASSF1 (BioGRID) [PMID 21874044]; RAVER1 (BioGRID) [PMID 23443559]; RB1 (BioGRID) [PMID 19225156]; RBL2 (BIND) [PMID 10766737, 15525513, 15861133]; RBM12B (IntAct/BioGRID) [PMID 26186194, 28514442]; RBM14 (BioGRID) [PMID 31586073]; RBM28 (IntAct/BioGRID) [PMID 29568061]; RBMX (BioGRID) [PMID 31586073]; RC3H2 (BioGRID) [PMID 30209976]; RCC2 (BioGRID) [PMID 15249581]; RCN2 (IntAct/BioGRID) [PMID 32707033]; RCN3 (BioGRID) [PMID 31586073]; RCOR1 (IntAct/BioGRID) [PMID 32707033]; RHOA (BioGRID) [PMID 31871319].
AURKB interacts with RIC8A (BioGRID) [PMID 31586073]; RIF1 (IntAct/BioGRID) [PMID 29568061]; RIPK4 (IntAct/BioGRID) [PMID 26972000]; RNF213 (BioGRID) [PMID 31586073]; ROGDI (BioGRID) [PMID 31586073]; RPA1 (BioGRID) [PMID 31586073]; RPA2 (BioGRID) [PMID 31586073]; RPAP3 (BioGRID) [PMID 31586073]; RPL10 (BioGRID) [PMID 23443559, 31586073]; RPL10A (BioGRID) [PMID 31586073]; RPL10L (BioGRID) [PMID 31586073]; RPL11 (BioGRID) [PMID 31586073]; RPL12 (BioGRID) [PMID 31586073]; RPL13 (BioGRID) [PMID 31586073]; RPL13A (BioGRID) [PMID 31586073]; RPL14 (BioGRID) [PMID 31586073]; RPL15 (BioGRID) [PMID 31586073]; RPL17 (BioGRID) [PMID 31586073]; RPL18 (BioGRID) [PMID 31586073]; RPL18A (BioGRID) [PMID 31586073]; RPL19 (BioGRID) [PMID 31586073]; RPL21 (BioGRID) [PMID 31586073]; RPL22 (BioGRID) [PMID 31586073]; RPL23A (BioGRID) [PMID 31586073]; RPL26 (BioGRID) [PMID 31586073].
AURKB interacts with RPL26L1 (BioGRID) [PMID 31586073]; RPL27 (BioGRID) [PMID 31586073]; RPL27A (BioGRID) [PMID 31586073]; RPL29 (BioGRID) [PMID 31586073]; RPL3 (BioGRID) [PMID 31586073]; RPL31 (BioGRID) [PMID 31586073]; RPL32 (BioGRID) [PMID 31586073]; RPL34 (BioGRID) [PMID 31586073]; RPL35 (BioGRID) [PMID 31586073]; RPL36 (BioGRID) [PMID 31586073]; RPL37 (BioGRID) [PMID 31586073]; RPL3L (BioGRID) [PMID 31586073]; RPL4 (BioGRID) [PMID 31586073]; RPL5 (BioGRID) [PMID 31586073]; RPL6 (BioGRID) [PMID 31586073]; RPL7 (BioGRID) [PMID 31586073]; RPL7A (BioGRID) [PMID 31586073]; RPL8 (BioGRID) [PMID 31586073]; RPL9 (BioGRID) [PMID 31586073]; RPL9P7 (BioGRID) [PMID 31586073]; RPL9P8 (BioGRID) [PMID 31586073]; RPLP0 (BioGRID) [PMID 31586073]; RPLP1 (BioGRID) [PMID 31586073]; RPLP2 (BioGRID) [PMID 31586073]; RPS10 (BioGRID) [PMID 31586073].
AURKB interacts with RPS10P5 (BioGRID) [PMID 31586073]; RPS11 (BioGRID) [PMID 31586073]; RPS12 (BioGRID) [PMID 31586073]; RPS13 (BioGRID) [PMID 31586073]; RPS14 (BioGRID) [PMID 31586073]; RPS15 (BioGRID) [PMID 31586073]; RPS16 (BioGRID) [PMID 23443559, 31586073]; RPS17 (BioGRID) [PMID 31586073]; RPS18 (BioGRID) [PMID 31586073]; RPS19 (BioGRID) [PMID 31586073]; RPS2 (BioGRID) [PMID 31586073]; RPS20 (BioGRID) [PMID 31586073]; RPS23 (BioGRID) [PMID 31586073]; RPS24 (BioGRID) [PMID 31586073]; RPS25 (BioGRID) [PMID 23443559]; RPS26P11 (BioGRID) [PMID 31586073]; RPS27 (BioGRID) [PMID 23443559]; RPS29 (BioGRID) [PMID 31586073]; RPS3 (BioGRID) [PMID 31586073]; RPS3A (BioGRID) [PMID 31586073]; RPS4X (BioGRID) [PMID 23443559, 31586073]; RPS4Y1 (BioGRID) [PMID 31586073]; RPS4Y2 (BioGRID) [PMID 31586073]; RPS5 (BioGRID) [PMID 31586073]; RPS6 (BioGRID) [PMID 31586073].
AURKB interacts with RPS7 (BioGRID) [PMID 31586073]; RPS8 (BioGRID) [PMID 31586073]; RPS9 (BioGRID) [PMID 31586073]; RRP12 (IntAct/BioGRID) [PMID 29568061]; RSL1D1 (BioGRID) [PMID 31586073]; RUVBL1 (BioGRID) [PMID 31586073]; RUVBL2 (BioGRID) [PMID 31586073]; S100A8 (BioGRID) [PMID 31586073]; SART3 (BioGRID) [PMID 31586073]; SCML1 (IntAct/BioGRID) [PMID 32707033]; SCO1 (BioGRID) [PMID 31586073]; SDHA (BioGRID) [PMID 31586073]; SEC13 (IntAct/BioGRID) [PMID 32707033]; SEC16A (IntAct/BioGRID) [PMID 29568061, 31586073, 32707033]; SEC22B (BioGRID) [PMID 31586073]; SEL1L (BioGRID) [PMID 31586073]; SEPTIN1 (IntAct/BioGRID/HPRD) [PMID 16179162, 21988832]; SERBP1 (BioGRID) [PMID 28695742, 31586073]; SETD2 (BioGRID) [PMID 31586073]; SETX (BioGRID) [PMID 31586073]; SF3B1 (BioGRID) [PMID 31586073]; SF3B4 (BioGRID) [PMID 31586073]; SFTPA2 (BioGRID) [PMID 33961781]; SGO1 (DIP/BioGRID) [PMID 17322402, 20739936]; SGO2 (DIP) [PMID 20739936].
AURKB interacts with SHARPIN (BioGRID) [PMID 23443559]; SIN3A (IntAct/BioGRID) [PMID 32707033]; SIRT5 (BioGRID) [PMID 31586073]; SKA1 (BioGRID) [PMID 22371557]; SKA3 (BioGRID) [PMID 22371557]; SKP1 (BioGRID) [PMID 31586073]; SKP2 (BioGRID) [PMID 26697838]; SLC16A11 (IntAct) [PMID 28666119]; SLC16A8 (BioGRID) [PMID 31586073]; SLC25A1 (BioGRID) [PMID 31586073]; SLC25A11 (BioGRID) [PMID 31586073]; SLC25A13 (BioGRID) [PMID 31586073]; SLC25A22 (BioGRID) [PMID 31586073]; SLC25A6 (BioGRID) [PMID 31586073]; SLC3A2 (BioGRID) [PMID 31586073]; SLC7A5 (BioGRID) [PMID 31586073]; SMARCC1 (BioGRID) [PMID 23443559]; SMC1A (IntAct/BioGRID) [PMID 32707033]; SMCHD1 (IntAct/BioGRID) [PMID 32707033, 33961781]; SNAPC4 (BioGRID) [PMID 31586073]; SNW1 (IntAct/BioGRID) [PMID 20467437, 23443559]; SNX2 (BioGRID) [PMID 31586073]; SPAG5 (BioGRID) [PMID 32738097]; SPAST (IntAct) [PMID 24571573]; SPRTN (BioGRID) [PMID 33567341].
AURKB interacts with SQSTM1 (BioGRID) [PMID 31586073]; SRC (BIND) [PMID 15788656]; SRRM1 (BioGRID) [PMID 31586073]; SRRM2 (IntAct/BioGRID) [PMID 32707033]; SRSF3 (BioGRID) [PMID 31586073]; SRSF7 (BioGRID) [PMID 31586073]; SSBP1 (BioGRID) [PMID 31586073]; SSR4 (BioGRID) [PMID 31586073]; STAU1 (BioGRID) [PMID 36232890]; STIP1 (BioGRID) [PMID 31586073]; STK3 (IntAct/BioGRID) [PMID 24255178]; STK4 (IntAct/BioGRID) [PMID 24255178]; SUGP2 (IntAct/BioGRID) [PMID 29568061]; SUGT1 (IntAct/BioGRID) [PMID 28514442, 32707033]; SURF4 (BioGRID) [PMID 31586073]; SURF6 (IntAct/BioGRID) [PMID 29568061]; SUZ12 (BioGRID) [PMID 27634302]; SYNCRIP (BioGRID) [PMID 31586073]; TACC1 (IntAct/BioGRID) [PMID 15064709]; TAF1 (BIND/BioGRID) [PMID 12808131, 15988478, 31753913]; TARS3 (IntAct/BioGRID) [PMID 32707033]; TAX1BP1 (BioGRID) [PMID 33545068]; TBC1D2B (BioGRID) [PMID 31586073]; TBC1D32 (BioGRID) [PMID 32060556]; TBC1D4 (BioGRID) [PMID 23443559].
AURKB interacts with TBL3 (IntAct/HPRD) [PMID 16169070]; TCEAL4 (BioGRID) [PMID 23443559]; TCF23 (BioGRID) [PMID 31586073]; TCP1 (BioGRID) [PMID 31586073]; TECR (BioGRID) [PMID 31586073]; TEX10 (BioGRID) [PMID 31586073]; TFG (IntAct/BioGRID) [PMID 26496610]; TGFBR1 (BIND/HPRD) [PMID 15761153]; THTPA (BioGRID) [PMID 33961781]; TIMELESS (BioGRID) [PMID 21573113]; TIMM21 (BioGRID) [PMID 31586073]; TLK1 (BioGRID) [PMID 31586073]; TMCO1 (BioGRID) [PMID 31586073]; TMEM9 (BioGRID) [PMID 33961781]; TMOD3 (BioGRID) [PMID 31586073]; TNNC2 (BioGRID) [PMID 31586073]; TOP2A (BioGRID) [PMID 31586073]; TOR1A (BioGRID) [PMID 31586073]; TP53 (IntAct/BioGRID) [PMID 20959462, 29340707]; TPBG (BioGRID) [PMID 31586073]; TPM2 (BioGRID) [PMID 31586073]; TPM3 (BioGRID) [PMID 31586073]; TPM4 (BioGRID) [PMID 31586073]; TPX2 (BioGRID) [PMID 19357306]; TRAP1 (BioGRID) [PMID 31586073].
AURKB interacts with TRIM28 (BioGRID) [PMID 29955894]; TRIM67 (BioGRID) [PMID 36215168]; TRIP13 (BioGRID) [PMID 31586073]; TRMT1L (IntAct/BioGRID) [PMID 32707033]; TRRAP (BioGRID) [PMID 31586073]; TSPAN10 (BioGRID) [PMID 31586073]; TSR1 (IntAct/BioGRID) [PMID 32707033]; TTK (BioGRID) [PMID 26186194]; TUBA1A (BioGRID) [PMID 23443559]; TUBA1C (BioGRID) [PMID 23443559]; TUBA4A (BioGRID) [PMID 34079125]; TUBB (BioGRID) [PMID 23443559]; TUBB2A (BioGRID) [PMID 33961781]; TUBG1 (IntAct/BioGRID) [PMID 32707033]; TUBGCP3 (IntAct/BioGRID) [PMID 32707033]; TUFM (BioGRID) [PMID 31586073]; TXNDC2 (BioGRID) [PMID 33961781]; UBASH3B (BioGRID) [PMID 26766443]; UBB (BioGRID) [PMID 23443559]; UBC (BioGRID) [PMID 25411243]; UBE2I (BioGRID) [PMID 21554500]; UBE3C (IntAct/BioGRID) [PMID 32707033]; UBR4 (IntAct/BioGRID) [PMID 23443559, 32707033]; UBR5 (IntAct/BioGRID) [PMID 23443559, 32707033]; UCHL3 (BioGRID) [PMID 32738097].
AURKB interacts with UNC80 (BioGRID) [PMID 31586073]; UPF1 (BioGRID) [PMID 31586073]; USP14 (BioGRID) [PMID 28662510, 30425250]; USP35 (BioGRID) [PMID 29449677, 34438346]; USP37 (BioGRID) [PMID 34509474]; USP39 (BioGRID) [PMID 31586073]; USP48 (BioGRID) [PMID 34445214]; UTP14C (BioGRID) [PMID 31586073]; UTP4 (BioGRID) [PMID 31586073]; UTRN (IntAct/BioGRID) [PMID 32707033]; UTS2 (BioGRID) [PMID 31586073]; VCP (BioGRID) [PMID 31586073]; VIM (BioGRID) [PMID 31586073]; VMA21 (BioGRID) [PMID 20360068]; VRK1 (IntAct) [PMID 29340707]; VSIG4 (BioGRID) [PMID 33961781]; WDR18 (BioGRID) [PMID 31586073]; WDR26 (IntAct/BioGRID) [PMID 32707033]; WDR62 (BioGRID) [PMID 31586073]; WNK1 (IntAct/BioGRID) [PMID 32707033]; XIRP1 (BioGRID) [PMID 31586073]; XPNPEP3 (BioGRID) [PMID 31586073]; XPO1 (IntAct/BioGRID) [PMID 26673895, 32707033]; XRCC5 (BioGRID) [PMID 31586073]; XRCC6 (BioGRID) [PMID 31586073].
AURKB interacts with XRN2 (BioGRID) [PMID 31586073]; YBX1 (BioGRID) [PMID 31586073]; YBX3 (BioGRID) [PMID 31586073]; YWHAE (BioGRID) [PMID 36736316]; YWHAG (BioGRID) [PMID 36736316]; YWHAH (BioGRID) [PMID 36736316]; YWHAQ (BioGRID) [PMID 36736316]; ZBP1 (BioGRID) [PMID 31586073]; ZBTB2 (BioGRID) [PMID 33301849]; ZC3H4 (IntAct/BioGRID) [PMID 32707033]; ZC3HAV1 (BioGRID) [PMID 23443559, 31586073]; ZFP30 (IntAct/BioGRID) [PMID 29568061]; ZNF148 (BioGRID) [PMID 31586073]; ZNF408 (BioGRID) [PMID 31586073]; ZNF415 (BioGRID) [PMID 31586073]; ZNF438 (BioGRID) [PMID 31586073]; ZNF782 (BioGRID) [PMID 31586073]; ZNRD2 (BioGRID) [PMID 33961781]; ZRANB1 (BioGRID) [PMID 35944360]; ZSWIM8 (IntAct/BioGRID) [PMID 32707033]; ZZEF1 (BioGRID) [PMID 31586073].
AURKB is affected by zinc(2+) (IntAct) [PMID 14681455, 23175282].
AURKB is in a complex with AURKA (CORUM) [PMID 27332895]; BIRC5 (IntAct/CORUM) [PMID 11976319, 12925766, 14681455, 15260989, 16571674, 16764853 and 2 more]; CDCA8 (IntAct/CORUM) [PMID 14681455, 15260989, 16571674, 17099693, 23175282]; EVI5 (CORUM) [PMID 16764853]; INCENP (IntAct/CORUM) [PMID 12925766, 14681455, 16571674, 16764853, 17099693, 23175282 and 1 more]; RASA1 (CORUM) [PMID 11976319]; VRK1 (CORUM) [PMID 29340707]; XPO1 (CORUM) [PMID 17099693].